C12orf75
Homo sapiens, miEAA, NPInter mature

microRNAs (8):
hsa-miR-20b-3p, hsa-miR-93-3p, hsa-miR-106a-3p, hsa-miR-409-5p, hsa-miR-519d-3p, hsa-miR-106b-3p, hsa-miR-218-1-3p, hsa-miR-526b-3p
